# neuronopathy, distal hereditary motor, autosomal dominant

Organism: Homo sapiens
Source: GenCC gene-disease validity submissions

Genes (2):
- BAG3 (BAG cochaperone 3): moderate (autosomal dominant, PanelApp Australia) PMID:21353195 PMID:22734908
- HSPB8 (heat shock protein family B (small) member 8): definitive (autosomal dominant, ClinGen) PMID:14594798 PMID:15122253

Identifier: MONDO:0015362
